# PMC4377327 F6

Organism: Homo sapiens
Source: Enrichr library PFOCR Pathways 2023
Set type: genes read from a pathway figure of a published paper
Resource: https://pfocr.wikipathways.org/

Genes (9):
- MBD1 (methyl-CpG binding domain protein 1)
- SOX6 (SRY-box transcription factor 6)
- CTDSP2 (CTD small phosphatase 2)
- SOX9 (SRY-box transcription factor 9)
- HES5 (hes family bHLH transcription factor 5)
- REST (RE1 silencing transcription factor)
- PDGFRA (platelet derived growth factor receptor alpha)
- PTBP1 (polypyrimidine tract binding protein 1)
- FOXJ3 (forkhead box J3)

Study: PMC4377327
